# polyphosphate metabolic process

Organism: Aspergillus nidulans FGSC A4
Source: Gene Ontology annotations
Aspect: biological process
Evidence codes: IBA biological aspect of ancestor; IEA electronic annotation

The chemical reactions and pathways involving a polyphosphate, the anion or salt of polyphosphoric acid.

Genes annotated directly (2):
- ANIA_01334 (putative vacuolar transporter chaperon Vtc1): involved in, IEA
- ANIA_00469 (protein Pho87): involved in, IBA

Further genes annotated to more specific terms (3):
- ANIA_01148 (endopolyphosphatase)
- ANIA_06251 (polyphosphatase DDP1)
- ANIA_10637 (SPX domain protein)

Identifier: GO:0006797
Synonyms: polyphosphate metabolism
Parent terms: is a phosphorus metabolic process; is a oxoacid metabolic process
Child terms with annotated genes: polyphosphate catabolic process (2); polyphosphate biosynthetic process (2)
